# Mau2

Organism: Mus musculus
Source: miEAA, miRTarBase mature

microRNAs (26):
- mmu-miR-105
- mmu-miR-1192
- mmu-miR-129-1-3p
- mmu-miR-129-2-3p
- mmu-miR-129-5p
- mmu-miR-150-5p
- mmu-miR-1896
- mmu-miR-1983
- mmu-miR-291a-3p
- mmu-miR-294-3p
- mmu-miR-295-3p
- mmu-miR-302a-3p
- mmu-miR-302b-3p
- mmu-miR-302d-3p
- mmu-miR-3064-5p
- mmu-miR-3085-3p
- mmu-miR-3087-3p
- mmu-miR-3110-5p
- mmu-miR-3470b
- mmu-miR-412-3p
- mmu-miR-495-3p
- mmu-miR-5101
- mmu-miR-5125
- mmu-miR-5127
- mmu-miR-669b-5p
- mmu-miR-703
